# ripoptosome assembly involved in necroptotic process

Organism: Rattus norvegicus
Source: Gene Ontology annotations
Aspect: biological process
Evidence codes: IEA electronic annotation; ISO sequence orthology

The aggregation, arrangement and bonding together of ripoptosome components leading to a necroptotic process.

Genes annotated directly (3):
- Cyld (CYLD lysine 63 deubiquitinase): acts upstream of or within, ISO
- Ripk1 (receptor interacting serine/threonine kinase 1): acts upstream of or within, ISO | involved in, IEA; ISO
- Ripk3 (receptor-interacting serine-threonine kinase 3): involved in, ISO

Identifier: GO:1901026
Parent terms: is a ripoptosome assembly; part of necroptotic process
